Organism: Arabidopsis thaliana
Source: Gene Ontology annotations
Aspect: biological process
Evidence codes: IBA biological aspect of ancestor; IEA electronic annotation; ISS sequence or structural similarity

Genes annotated directly (4):
- RNR1 (ribonucleotide reductase 1): involved in, IEA; ISS; IBA
- RNR2A (ribonucleotide reductase 2A): involved in, IEA
- RNR2B (miscRNA): involved in, IEA
- TSO2 (Ferritin/ribonucleotide reductase-like family protein): involved in, IEA

GO term: deoxyribonucleotide biosynthetic process
The chemical reactions and pathways resulting in the formation of a deoxyribonucleotide, a compound consisting of deoxyribonucleoside (a base linked to a deoxyribose sugar) esterified with a phosphate group at either the 3' or 5'-hydroxyl group of the sugar.
Identifier: GO:0009263
Synonyms: deoxyribonucleotide anabolism; deoxyribonucleotide biosynthesis; deoxyribonucleotide formation; deoxyribonucleotide synthesis
Parent terms: is a biosynthetic process; is a deoxyribonucleotide metabolic process
